Organism: Homo sapiens
Source: Enrichr library HuBMAP ASCTplusB augmented 2022
Set type: marker genes of a cell type
Resource: https://hubmapconsortium.github.io/ccf-asct-reporter/

Genes (104):
GIMAP5, C1QA, HLA-DRA, LILRB2, PLEK, ADAMTSL2, IGLC2, CCL14, VSIG4, HLA-DQB2, PPARG, HK3, SIGLEC1, CYBB, MNDA, LYZ, NFAM1, APLNR, JAML, IGHG1, CLEC5A, IGLC3, CD300LF, MARCO, F13A1,
IGHM, TMEM273, IGLC1, CD1C, FPR3, PDE1B, C1QC, GIMAP8, IGLL5, MS4A14, RNASE6, MPEG1, NCF4, P2RY13, MRC1, CCL18, TPSAB1, CYYR1, MS4A6A, CEACAM4, SIGLEC7, FCGR3A, TLR8, C1QB, RAMP3,
MS4A4A, CCL21, SLC40A1, C3AR1, IGHG3, AIF1, CD163, HCK, CD300A, CD209, SHE, PARVG, ACKR1, CCL13, COX4I2, GIMAP6, FGR, CD300LB, IGKC, ADORA3, MS4A7, STAB1, IGSF21, CSF2RB, CPA3,
FOLR2, CD34, SPARCL1, HPGDS, PLVAP, TREM2, GJA4, CLEC10A, IGHA1, IGHA2, FCGR2B, TYROBP, SIGLEC9, ARHGEF15, CD93, CXCL9, LY86, SPI1, FCER1G, WDFY4, IGHG2, CD86, VWF, TPSB2, LILRB5,
FGD5, FCGR1A, APOC4-APOC2, PIK3R6

Set: Interstitial macrophage - Respiratory System
